ARASERTACONAZOLE
Homo sapiens, DGIdb

Targets (5):
- CYP1A2 (cytochrome P450 family 1 subfamily A member 2): DTC
- CYP2C19 (cytochrome P450 family 2 subfamily C member 19): DTC
- CYP2C9 (cytochrome P450 family 2 subfamily C member 9): DTC
- CYP2D6 (cytochrome P450 family 2 subfamily D member 6 (gene/pseudogene)): DTC
- CYP3A4 (cytochrome P450 family 3 subfamily A member 4): DTC
